Gene list: Adipose - Visceral (Omentum) Female 20-29
Species: Homo sapiens
Database: Enrichr library GTEx Tissues V8 2023
Set type: genes expressed above or below average in a tissue or tissue sample
Resource: https://gtexportal.org/home/

Up-regulated or higher (100):
ALDH1L1, UAP1, TSKU, ACACB, SMIM3, AOC2, SRPX, PRKAR2B, CDKN2C, BDKRB1, RETSAT, ADIPOQ, AQP7, DUSP6, SLC19A3, HADH, PLAU, LPL, ALDH1A3, GPD1, GHR, MYC, SLC16A7, GYG2, G0S2,
GLUL, APOL4, MT1M, ESYT1, ABHD15, IGF1, NOCT, CPXM1, GPAM, KLB, DCUN1D3, RDH5, CCDC71L, ELOVL5, DGAT2, COL4A1, TMEM132C, FAM89A, SOCS3, PRRT4, ANGPTL4, NXNL1, FGFRL1, LIPE, GPBAR1,
NWD2, PNPLA2, ACOT2, LGALS12, SLC7A10, FASN, MT1A, MEDAG, SLC25A1, PPARG, C14orf180, PIM1, PRDX6, PLTP, FAH, MDFI, ACO1, MT1E, PLIN1, HAS1, NEURL2, NMB, CDC42EP2, GFPT2, LIF,
MRAP, GGCT, ECHDC3, STAT5A, CIDEA, DUSP4, MAP3K8, AGPAT2, FOSL1, CTSL, MEST, ADAMTS15, FOSB, AIFM2, CIDEC, TM4SF1, HEBP2, ZBED3, CDC42EP4, SPSB1, MMP19, TIMP4, PPP1R15B, ACSL1, PC
